Organism: Mus musculus
Source: Mouse Genome Informatics, Mammalian Phenotype annotations of single-gene genotypes

Genes whose perturbation gives this phenotype (2):
- Rps6ka3 (ribosomal protein S6 kinase A3): Rps6ka3<tm1.1Kry>/Y PMID:24416220
- Spry2 (sprouty RTK signaling antagonist 2): Spry2<tm1.1Mrt>/Spry2<tm1.1Mrt> PMID:16890158

Phenotype: abnormal diastema morphology
any anomaly of the space or gap between two adjacent teeth in the same dental arch; in rodents, the diastema is the toothless (edentulous) region that normally separates a continuously growing single incisor from a segment of three molars in each quadrant of the adult jaw; although tooth primordia develop in the rodent embryonic diastema, they undergo apoptosis and regress to ensure that this region remains tooth-free
Identifier: MP:0030536
Synonyms: abnormal dental diastema morphology; abnormal interdental space morphology
Parent terms: is a abnormal dental arch morphology
